movement of group I intron
Saccharomyces cerevisiae S288C, Gene Ontology annotations

Lateral transfer of a group I intron to a homologous allele that lacks the intron, mediated by a site-specific endonuclease encoded within the mobile intron; group I introns are self-splicing introns that use guanosine as a cofactor in the splicing reaction.

Identifier: GO:0006316
Parent terms: is a intron homing
Aspect: biological process
Evidence codes: IMP mutant phenotype

Genes annotated directly (1):
- AI5_ALPHA (intron-encoded DNA endonuclease aI5 alpha): involved in, IMP PMID:1314207
